# catalytic complex (part 1 of 2)

Organism: Homo sapiens
Source: Harmonizome dataset COMPARTMENTS Text-mining Protein Localization Evidence Scores
Set type: cellular component
Association: protein-cellular component associations from automated text-mining of biomedical literature
Measurement: association by text-mining

A protein complex which is capable of catalytic activity. (Gene Ontology, GO_1902494)

Genes (3384):
H3-7, H3-3B, H3-3A, SETD1A, PRKN, CDK2, SETD2, CDK1, H2BC26, H2BC18, H2BC9, H2BC5, H2BC7, H2BC4, H2BC1, KAT2B, CDK4, WDR5, CCNB1, CDKN1B, TP53, H4C3, H4C2, H4C1, H4C5,
H4C4, H4C12, H4C11, H4C9, H4C8, H4C15, H4C6, H4C14, H4C13, H4C16, CDC20, TRRAP, AKT1, SMARCA4, SKP1, RBX1, PLK1, UBE2H, CDKN1A, SKP2, CUL1, RNF31, CDK7, SETD1B, HDAC9,
CDC27, SMARCA2, CS, SUPT5H, CCND1, CUL2, DNAH8, CDK6, TAF8, TBP, DECR1, CDK9, KMT2B, ASH2L, CCNA2, DLD, FBXO5, OGDH, MDH1, ELOB, PEPD, DICER1, SDHB, DNAH9, PTTG1,
RTF1, EZH2, DNAH5, ELOC, ING1, CDC25A, CDC34, SUDS3, CNDP2, KAT5, UBE2S, LAP3, SOD2, IDH2, CCND3, CDC73, UBE2N, DYNC1H1, SUZ12, UBE2K, WDR82, DNAH14, DNAH12, FBXW8, JAG2,
TADA2A, BUB1B, LDHA, CARM1, TADA3, ISCA2, FBXO43, CTR9, RBBP5, LDHB, CUL7, ACO2, CCNE1, SUPT4H1, CAT, DDB1, ATM, LEO1, WEE1, CDT1, MDH2, PGM1, INS, SGF29, ESPL1,
CCND2, PGM3, FZR1, ATXN7, CCNK, PGM2, CAND1, NAA25, GMNN, UBE2D2, GLYATL1, ATR, TGFB1, NDUFA1, CDK8, DNAI1, H2AC20, H2AC18, H2AC19, CUL5, POLR2A, PIK3C3, HIF1A, CDK12, ACP1,
VHL, CDC6, PTPA, PDHX, SETD7, FBXW7, CKB, BUB3, HDAC1, BRCA1, ANAPC11, SIN3A, CDC16, GTF2B, GLO1, RASSF1, GSR, TXN, SUPT6H, SUPT7L, ANAPC5, CDC23, DNMT1, CUL4A, PKM,
CHD1, CHEK1, DYNLT1, SDHA, ZC3HC1, MGAM, NAA50, PRC1, SF3B3, SHMT2, AK1, XPC, ANAPC10, BRWD1, NAA10, IDH1, PIK3CB, HDAC2, SDHD, ANAPC4, CDKN2A, PIK3CA, BTAF1, CUL3, ISYNA1,
DNAI2, PHF12, CDK13, PHF19, HDAC3, ODAD3, SUV39H1, SLK, CASP8, EP400, HCFC1, BUB1, H2AX, UBE2E3, NDUFA5, CCNB2, VPS11, SDHC, SMARCA1, CCNC, DTYMK, MCRS1, SERPINE2, NME4, STAC3,
UBE2C, DLST, CKMT1B, SMAD3, MPI, CKMT2, CRYZ, NDUFS3, PIK3CD, PGD, NAA15, SUPT20H, HOXA9, CCDC39, SMAD4, SAMHD1, SAP30, CDC14A, PC, CKM, TADA2B, CDC25C, PAFAH1B1, EGLN2, NAE1,
ATXN7L3, SIRT7, KDM6A, AFF4, DYNLL1, HNMT, DNAH11, GAPDH, SUMO3, HOXD9, SIRT4, PFKFB3, AK2, NDUFS4, NAA16, NAA30, GRN, SIRT5, PIK3CG, IMMT, BTRC, RNF4, CKMT1A, MBIP, TKT,
ME3, SUMO2, TGFBR1, CUEDC2, KAT2A, MAD2L2, PTER, TGFBR2, SIRT3, PCNA, UBE2M, MTA1, ASXL1, USP22, DNMT3B, SSU72, SRCAP, AURKB, MLLT1, ENPEP, CDC26, MLLT3, FLI1, NSMF, DDB2,
NARS1, CDKN1C, YEATS2, DYNC2H1, FES, CCNH, ANAPC13, PLK2, CDCA3, MTOR, SMAD5, CENPE, CCNT1, WNK1, UQCRC2, HSPA4, BARD1, AFF1, UBE2I, POLE4, TRIM10, DYNC1I2, PKLR, ERCC2, TRIM26,
PIK3R4, NDUFS7, SHMT1, CCNE2, ING3, IGHV1-2, DNAAF1, TRIM15, SAP18, KLHL3, DTL, INTS6, UBE2D4, UBE2W, SIRT2, SIRT6, RARA, NEDD8, RNF20, BECN1, NBPF1, NOX4, TNF, RBBP4, SHARPIN,
RAD18, POPDC1, MTF2, USP44, SMURF2, RIPK1, CREBBP, IFT46, SDHAF1, GPT2, DNAAF11, MASTL, FUCA1, UBE2E1, SRC, NDUFAB1, PCNP, ELOA, MORF4L2, PRMT2, TAF10, CALM3, CALM2, CALM1, ZMYND10,
SMAD2, MRGBP, HEXIM1, DHX9, INPP5J, MPV17, DMAP1, SIRT1, MMD, ATP5PO, PTEN, BCR, ITPA, ENY2, JARID2, GLDC, UBE2A, ACVR1B, GPI, RBCK1, E2F4, MIA2, H2AJ, H2AC14, H2AC7,
H2AC17, H2AC12, H2AC11, CCNF, MACROH2A2, WDR77, H2AC8, H2AC4, UBE2T, H2AZ2, TNFRSF1A, PLEK, H2AB1, MSL2, SUCLG2, H2AB2, UBE2E2, MACROH2A1, AK6, PRMT5, PIAS2, DYNLT2, HSPD1, SUCLA2, UQCRFS1,
PIMREG, CDC25B, UIMC1, KAT8, ATG14, RPAP2, JUN, NDUFS2, ENAM, ATAD2, NFKBIA, ODAD1, UBE2L3, SYS1, RUNX1, NUDC, ESD, INTS7, AEBP2, ANAPC2, GTF2H4, CCDC40, HK1, UBD, FBXW5,
EED, ID2, POLE3, PPP4C, INTS12, RB1, ODAD2, TAT, EVI5, PDHA1, ASRGL1, ZFPM1, DCTN1, INTS1, DPY30, TAF1L, MDC1, RAD21, BCL11B, ANAPC7, CHD4, DAG1, NDEL1, FGD1, ID1,
YY1, HIPK4, DNALI1, FKBP1A, SORD, INTS4, ANAPC16, PHF6, UTRN, GPX5, OR1E1, MED12, BIRC2, APBB1, NME2, FLT3, CYP2D6, SINHCAF, TRIM39-RPP21, CCDC134, NCOR1, NCR3, PBX1, PPP4R2, MAP3K7,
AMBRA1, NDUFA13, AMT, DCAF1, NLRP4, UGP2, SGO1, PPP4R1, BRD4, CXXC1, NAA35, ACACB, SUCLG1, MPRIP, RNF2, POLH, ARL8B, TPR, MTA2, PNP, IRS1, ABHD16A, ABL2, GPX1, CITED4,
CCNA1, RAC2, ARHGEF25, FADD, MYBL1, ZNF512, ENO1, PPP4R3A, FBXO11, POLI, PTBP2, AK3, MIR192, TRIM25, BCOR, PEDS1, TRIM39, COXFA4, RRM2B, BRD1, TK1, MED26, USP37, BAZ1A, PTMS,
INTS11, NME3, BMI1, EZH1, OSTC, SIN3B, ACACA, DNAAF2, DDX19B, NCOA6, OR4Q3, CDCA5, TAF9B, NUP98, MBTPS1, UBE3A, BFSP2, INTS3, NDUFB6, TRPV1, ELF5, MIR21, INTS5, GPX4, NDUFS8,
IKBKG, CDSN, HDAC6, SMAD7, DGAT2L6, FBXO27, CPSF4, ADK, PIK3R2, PRTN3, NFATC2IP, E2F7, INIP, TTLL6, UQCRB, UBE2G2, CCNT2, STC1, UVRAG, ARFRP1, FBXL5, GRIA1, RNGTT, POLG, RUVBL2,
RAE1, PPP3CA, MAF1, PRTG, HEY1, LARP7, DNAH1, DNAAF4, INSR, MTA3, SLC39A3, TREX2, DNAL1, GPT, HDAC7, PEDS1-UBE2V1, GPS2, UBA3, ELL, TRPA1, USE1, MTR, CHD8, PFKM, MIR210,
APPL1, GRIA4, HEXIM2, CFAP161, DNAAF19, CASP3, RNF111, MEAF6, PDSS2, SART1, MAP4K1, CDKN2B, NAB2, EBF1, DERL1, SDHAF2, HIC1, COPS5, UBA1, FOXG1, SOX1, KMT2A, DAW1, FBXO2, ACSS2,
YEATS4, CKAP2L, FBXW2, KMT2E, IL19, ASB9, TRIP4, PDP1, DNAI7, BCL6, DNAAF5, PML, PTBP1, PROCA1, GPD2, SMAD9, LIPT1, GTF2F1, KAT6A, SESTD1, FBXO4, UQCRQ, SKI, RNF6, DRC2,
DNAH7, NME8, HECTD3, USP33, ADH1A, PEBP1, HTT, CDK19, DAD1, UQCR10, DLAT, DDI1, RING1, MUSK, NANOG, NCOA1, VRK1, CCAR1, MED13, BRPF1, TMEM54, PPP1CB, KAT7, MAD2L1BP, OR5AC2,
PXK, DCTN2, NDUFA9, FBXL14, GLS, MIS12, RPGR, RNF7, G6PD, TRIP13, ERCC5, BCS1L, ACTR8, HDAC5, GRIA3, INTS9, ARK2C, FBXL2, DLGAP5, TPH1, CD4, ING2, RUVBL1, MEOX2, NDUFV2,
PPP4R3B, ELP3, FOXO1, DHODH, PIEZO1, HIPK3, TNS1, RRP12, ADH5, MEPCE, GRIP1, CLEC3A, APOBEC3G, GLRX, HRAS, SELENOS, FBXO6, MSL3, FBXL12, IFT56, PIK3R1, MED17, PRKDC, ANAPC1, ATP11A,
NDUFS1, CLEC2B, UCHL3, PDPN, SYVN1, SRRT, IKZF3, SERPINE1, CIB1, ZW10, CHD3, SLC6A16, HSP90AA1, CLEC10A, PYCR1, SERPINB3, RPN1, ZNF629, ZNF569, ZNF763, ZNF501, FBXL16, TCF3, ELL2, ZNF44,
GLI1, LRP2, LRRC41, OTULIN, PHF1, ARK2N, BCL6B, SLC6A9, KDM6B, PJA1, GSDME, E2F6, CYC1, CUL4B, RANBP10, SNORA29, CRBN, CMPK1, OR1J2, CRX, FOS, COQ2, DOT1L, WNK3, BRPF3,
MALT1, KSR2, ZNF436, GATAD2B, SLC49A4, AARS1, FBH1, TTC19, TCEA1, AXIN1, TET1, CBFA2T3, AIFM1, CYBB, DAZAP2, GNA11, SPRTN, SLC6A13, NDUFA12, IFT74, MIIP, FBXO45, RALA, NOX1, PLK4,
MED16, SLC39A1, CLIP1, ETFB, HBG2, ACAD9, ETF1, TAX1BP1, ZFYVE9, COA8, STK16, TAF1, SPATC1, RCOR1, LHX2, CYLD, FH, PSMD6, INO80C, SLC6A12, DYNC1I1, PPP1R12A, FBXW9, DLGAP4, ATG5,
GLA, L3MBTL2, ACVR1C, LHX9, SPOP, PLEKHF1, TOX4, FOXE3, NEB, WDR19, TRIM69, ACO1, PRDX5, HEXA, HOXC10, PDP2, GADD45A, PYGB, PYGL, KIFC1, NDUFV1, HDAC4, LGALS1, PYGM, ING4,
KAT14, F13B, ANK1, GBA2, MPHOSPH8, TAF12, RIPK2, PDSS1, GNA15, PAX5, CC2D1A, SLC6A14, GATAD2A, CHFR, RAC1, RAC3, ISCU, RUBCN, VMP1, REV3L, DMD, PCLAF, KLHL2, ING5, HDAC10,
SLC6A18, CA8, MBD3, POLR2I, ABAT, CYBA, OSBP2, HINT1, NEDD4, FOXJ1, NUFIP1, PIGC, UQCRC1, ATP12A, ATP4A, CBX8, TRPV2, MAD2L1, SPTLC2, SLBP, JDP2, MCM7, ANKK1, HM13, SLC6A20,
ZKSCAN7, LYRM7, SLC6A17, FBXO25, FANCI, MYC, MORF4, RFC2, SPAG6, NDUFA6, PAX7, NR2E3, PPP1R12B, CDK2AP1, NUMA1, MBD3L1, TGFB2, C5AR1, COQ6, KDM1A, RIGI, DHTKD1, MNAT1, XIAP, SOX21,
GPR162, RELA, SLC6A15, CDC42, TAL2, IFT172, MCM2, RGS9BP, OSBPL8, HERC5, GSTK1, PYGO2, TWNK, NDE1, RNF25, SLC6A11, MEN1, INCA1, PGK1, GPBAR1, PPP1R10, NRBF2, TGFB3, GJB5, SLC6A5,
CCAR2, MXD1, EIF4G2, UBE3C, GCSH, NKX6-1, CPSF3, UBR1, VPS72, MECOM, OSBPL3, RASGRF1, SLC6A8, PDHB, MATK, PPP1R12C, LMO2, GRWD1, CBX4, GIT1, MKLN1, CPSF1, TUBA1A, BATF, FANCD2,
MYO5A, SLC35B3, SNX9, AURKA, MED15, PIAS1, GLMN, PDC, NDUFAF1, ATIC, TTL, CDX2, FER, GZMM, FBXL3, BCL10, TREH, TRAF6, TCF12, CPB1, MIR214, AFM, TRADD, POLG2, AGO2,
USP13, NCOA2, H2AZ1, MTG1, MESP1, PCP2, CTBP1, RASA1, BTK, GABRE, NADK, SMAD6, SP100, AUNIP, SALL1, KIF18A, MYH11, USP15, HAGH, USP39, TFAM, IKBKB, HIPK1, PAX9, ITCH,
ZFPM2, GTF2H5, MECP2, NPW, SKIC8, TAF3, WNK4, CDC37, SNRPA1, NPLOC4, FBXW4, ESR1, HSP90AB1, GNB5, TRIM24, COQ8A, CCDC6, ZNF135, XRCC6, COPS3, PPP2R5D, EOMES, SMARCE1, BHLHE22, NABP2,
AFF3, SPIB, MBD3L2, CMA1, PRICKLE1, MDM2, SMC3, EGFR, ILF3, VIP, TAF7, BHMT, SLC6A19, NFRKB, SETDB1, CPSF2, KMT5C, CIITA, PIK3R3, NDUFAF2, SMURF1, ATG12, PCCA, CREB1, SLC25A4,
MAP3K13, RILP, HCN3, DCX, MAPK8, PLCZ1, NRL, CLEC3B, CNOT1, TSEN54, HMGA1, TFEC, NPM1, MOAP1, NDUFA11, PRDX6, CD33, SMARCC1, BIRC6, TPI1, MPEG1, H3-5, PAX4, BRSK2, SLC19A2,
PIF1, BDH1, DBF4, POLL, ATG7, HCRTR1, MT-ATP8, DCTN3, OPTN, MAK, BOLA3, RIC8A, RNASEH2A, RFC3, TSEN34, RFC5, G6PC2, RFC4, COQ9, RCSD1, HECW1, NUB1, LIAS, LATS2, WEE2,
CKS2, PRCC, XPO5, RANBP9, POLR2L, GANC, ARHGEF28, SLC52A1, BRSK1, PIGT, PAH, DDOST, SEC11A, DGCR8, KITLG, PRKCA, PPARG, BDP1, RFC1, PPME1, PITX2, GUK1, HESX1, SH3TC2, CD34,
MYF5, ADORA2B, COX4I1, BCL2L11, HMBS, QTRT1, TPM2, LIG1, PIK3R6, SI, METTL13, HOXB9, GPAA1, RDH11, EIF5A, FOLR2, PPP6C, PPP3CC, GPR176, RTN4RL1, STAM2, MYL11, BRD2, IGF2BP3, PPP5C,
U2AF1, PKN1, TLR4, PPP2CB, PHF21A, G6PC3, DYNC1LI1, CYTH2, PROP1, COX5A, RCHY1, CYCS, RHO, NQO1, USP47, MYCBP2, GNAQ, HSF1, TUBGCP3, KLF10, ZFHX4, APOE, ZNF521, CARTPT, DROSHA,
SGK3, SLC5A3, DUOX2, DNAL4, PPP3CB, TRAPPC10, PPEF1, EGLN3, VCP, DYNLT3, TUBG1, INVS, SLC22A4, HELZ, PDCD2, SELENOI, CDK11A, NOX5, RGS7BP, PGLS, ZFYVE16, CCDC62, ATP5F1A, UBE2F, RGS16,
PAK1, MYB, FOLR1, TBL1XR1, SPO11, TSEN2, CLPP, TPSG1, MRE11, ALB, CAND2, GDAP1, DGUOK, TMEM70, MCCC1, SEC61A1, NUDCD3, KLHL40, MAGEA6, RTN4RL2, UBN1, SFTPA2, PMEPA1, FOXH1, FEN1,
UBE2D1, ADCY2, RNF125, BIRC3, CELF1, MXI1, AURKAIP1, PARK7, PSIP1, SMARCA5, ZFP36, FYN, EIF4EBP1, SPCS1, BICRA, NPTX2, BAP1, NDUFA2, EDN1, AIRE, CCNY, SPCS3, CKAP2, CLCNKB, PPP2CA,
RPS6KB1, CDC5L, DEPTOR, METTL3, ZNF143, RPN2, ACSM1, JTB, FXN, MYD88, RGS4, GRHPR, AMPD1, LRWD1, SLC6A3, NEUROD2, GART, STK11, ALK, FUT4, CCT4, NAP1L1, LRRK2, ATF2, DCTN6,
RBBP7, GOT2, TRPV4, ZGPAT, NUBPL, TBX2, ACAA2, RBBP9, RNF8, KDM2B, KCNQ4, NFKBIE, ZNF827, TET2, NDUFS6, VPS36, MBD2, KDM5C, TSPYL2, TERT, RBM8A, TAS1R1, TPM1, NOX3, STOML2,
MNS1, PRPS1, PIK3C2A, NFU1, INPP4B, TALDO1, CASD1, HOXB1, RGS2, TYMP, PRPS2, SMG1, FASLG, NUAK2, HAP1, CSF1, RAP1B, UBXN7, NDUFB4, KIF4A, HK2, NDUFB11, IRS4, GRP, BTG2,
TRIM3, PDGFRB, GLRXP3, CHM, GNB3, PPM1B, YME1L1, CACTIN, CARD11, PPP1R10P1, CDK14, CBX7, APP, HTRA1, RNF123, FBXO3, BMPR1A, FBXO44, EBP, TBX3, NANS, ITGA2, ACSF2, STT3A, NAA11,
KNG1, GNRHR, MRPL40, MAP4K3, COX6B1, STAG3, PLCH2, PDHA2, BRCA2, FBXO24, PIWIL1, APTX, TOB2, TAL1, LGALS7B, RNF135, NDUFA7, DUOX1, ATG9A, RNF168, SGK1, GFM2, GLB1, DNMT3L, RRM1,
MYL12A, TXNDC17, SPAG1, LARGE2, TUSC3, SERTAD1, DYNLT4, PPIF, KYAT1, KSR1, CLNS1A, SEPHS1, RAB8A, MINK1, EZR, AFF2, LTF, PCCB, TARP, TRAF3, ADRM1, GEMIN4, GFI1B, KMT5A, MYO5C,
RPS5, SOX2, SLC27A5, CIRBP, RGS3, DCTN5, IFT52, SAE1, AMHR2, ELL3, NOTCH1, LCN1, C1D, RPL37, VIL1, NOXO1, NOS3, EHMT1, DCLRE1C, CRTC2, MXD3, RAD54B, FOXK1, NFKBIB, MAP4,
GK, GTF2E1, EDN3, NAT1, GRB2, NOXA1, CEACAM3, HPRT1, PSMD14, CSH1, HADHB, SLC19A3, TAF15, DHDH, NCF1, RARS2, IFT80, AARS2, LRPAP1, RBM10, PPIA, GSTA4, TRPM3, PLIN5, CTSB,
HTR2A, RAP2B, DYRK1A, TSKU, PPM1A, TBK1, TNFAIP3, WIPI1, BICD1, NFATC1, DCTN4, RRM2, DNAJB1, LRCH4, MUS81, CSF1R, GATM, ARPP21, ACVR1, GSTA3, PIGK, GOT1, GSTA2, POLB, GLS2,
FASN, GSTA1, B2M, BACE1, IL1B, ERC1, CSH2, TRIM27, NBL1, GIGYF2, METAP2, IGF1, NIT1, ZNF423, CCL14, TYMS, PTGS2, NCF1C, PRIM1, NCF2, HACL2, GLRX5, RGS14, RAPGEF3, KLF1,
RFX3, FDFT1, HTR2B, ZDHHC8, SMYD3, SMS, ME1, ZFYVE26, PPP1CC, PIAS4, IFT81, GSK3B, PTPN11, FOXP4, SPC25, SALL4, HAL, RRAGB, KLHL11, MIPEP, SH3GLB1, DDX5, PPP1R14A, SAR1A, MAGOHB,
SENP6, NKX2-5, MOGS, AKT3, PDGFB, KRTCAP2, LIPM, SUFU, PPARA, RGS8, MAGOH, SYK, SDS, NGB, NASP, RAB1B, SMOX, PHF20, GTF3C1, NR3C2, BRDT, CBX2, CPA6, ARHGEF1, PRKACB,
MAP3K12, CDIPT, MARCHF6, SRR, FOXK2, RAP1A, SCML2, ERCC4, E2F1, RGS12, ARF3, YJU2B, ULK1, ZHX2, FOXP1, POLA1, KLF5, PSMD3, NFAT5, MCPH1, FXYD3, NSL1, IGF2BP2, BICD2, PHF8,
TNFRSF11A, GCG, ARG2, COQ3, HNRNPDL, GGH, RGS5, HOXC6, PNPLA2, NSD3, NOC2L, MOCS2, MAPT, PPFIA3, GNAS, PDK4, CETN3, IRS2, KEAP1, DCUN1D1, UBC, SNW1, NSG2, HMOX2, TAFAZZIN,
ACTL6A, HOXD10, ATP5PD, KAT6B, DDX20, STK4, RGS7, STT3B, FAN1, ZWILCH, PRP4K, PPP1CA, TRIP6, APRT, UCP2, TBX18, XRCC4, MAP2, HNRNPL, OXA1L, RPS6KA2, FTO, MYL12B, ARSH, AKAP8,
RGS6, HERC2, BTD, TLE1, TLK1, TOX3, HNRNPC, RGS1, AGK, SNRPD1, CFD, GRK2, CISH, ARHGEF12, STUB1, RPS27A, POLR2G, MAP4K5, ADA, IWS1, TBX20, DTNB, FICD, DRD2, BDNF
